Gene list: spindle elongation (GO:0051231)
Species: Drosophila melanogaster
Database: FlyEnrichr library GO Biological Process GeneRIF
Set type: genes linked to the term through PubMed papers that mention both

Genes (12):
Patronin, msps, Klp10A, Klp67A, hyd, IKKepsilon, chb, Mgtor, spn-F, Egfr, sds22, Klp61F
